fatty acid catabolic process
Candida tropicalis MYA-3404, Gene Ontology annotations

The chemical reactions and pathways resulting in the breakdown of a fatty acid, any of the aliphatic monocarboxylic acids that can be liberated by hydrolysis from naturally occurring fats and oils. Fatty acids are predominantly straight-chain acids of 4 to 24 carbon atoms, which may be saturated or unsaturated; branched fatty acids and hydroxy fatty acids also occur, and very long chain acids of over 30 carbons are found in waxes.

Identifier: GO:0009062
Synonyms: fatty acid breakdown; fatty acid catabolism; fatty acid degradation
Parent terms: is a fatty acid metabolic process; is a lipid catabolic process; is a monocarboxylic acid catabolic process
Child terms with annotated genes: fatty acid beta-oxidation (6)
Aspect: biological process
Evidence codes: IEA electronic annotation

Genes annotated directly (2):
- FOX2 (bifunctional hydroxyacyl-CoA dehydrogenase/enoyl-CoA hydratase): acts upstream of or within, IEA
- CTF1 (Ctf1p): acts upstream of or within, IEA

Further genes annotated to more specific terms (5):
CAT2 POX1 PEX5 POX1-3 PXP2
